PCBL
Caenorhabditis elegans, Alliance of Genome Resources curated wild-type expression

Neuron, ending is sheath of postcloacal sensilla in male

Identifier: WBbt:0004406
Parent terms: is a PCB; part of cloacal ganglion; part of postcloacal sensillum left

Genes expressed here (7):
- unc-17 (Vesicular acetylcholine transporter unc-17): (Nematoda Life Stage, in situ reporter) PMID:11747813; (Nematoda Life Stage, in situ reporter) PMID:26705699
- unc-7 (Innexin;Innexin unc-7): (Nematoda Life Stage, in situ reporter) PMID:26156999
- cho-1 (High-affinity choline transporter 1): (Nematoda Life Stage, in situ reporter) PMID:26705699
- gar-3 (Muscarinic acetylcholine receptor gar-3): (Nematoda Life Stage, in situ reporter) PMID:17287516
- rig-6 (Contactin rig-6): (Nematoda Life Stage, in situ reporter) PMID:23123963
- cysl-1 (Cysteine synthase 1): (Nematoda Life Stage, in situ reporter) PMID:22405203
- unc-103 (Cyclic nucleotide-binding domain-containing protein;Potassium voltage-gated channel unc-103): (Nematoda Life Stage, in situ reporter) PMID:12684455
